lumenal side of endoplasmic reticulum membrane
Homo sapiens, Gene Ontology annotations

The leaflet of the endoplasmic reticulum membrane that faces the lumen, including any protein embedded in, attached to, or peripherally associated with it.

Identifier: GO:0098553
Parent terms: is a lumenal side of membrane; part of endoplasmic reticulum membrane
Aspect: cellular component
Evidence codes: IBA biological aspect of ancestor; IC inferred by curator; IDA direct assay; IEA electronic annotation; ISS sequence or structural similarity; TAS traceable author statement

Genes annotated directly (13):
- UGT8 (UDP glycosyltransferase 8): is active in, ISS
- HM13 (histocompatibility minor 13): is active in, IBA | located in, IDA PMID:15385547; IEA
- ALG12 (ALG12 alpha-1,6-mannosyltransferase): is active in, IC PMID:12217961
- PKD2 (polycystin 2, transient receptor potential cation channel): located in, IDA PMID:21044049
- ALG8 (ALG8 alpha-1,3-glucosyltransferase): is active in, IC PMID:15235028
- ALG10B (ALG10 alpha-1,2-glucosyltransferase B): is active in, IC PMID:20950623
- SPPL2A (signal peptide peptidase like 2A): is active in, IBA | located in, IDA PMID:15385547; IEA
- SPPL3 (signal peptide peptidase like 3): is active in, IBA | located in, IDA PMID:15385547; IEA
- SPPL2B (signal peptide peptidase like 2B): is active in, IBA | located in, IDA PMID:15385547; IEA
- ALG6 (ALG6 alpha-1,3-glucosyltransferase): is active in, IC PMID:10359825
- ALG3 (ALG3 alpha-1,3- mannosyltransferase): is active in, IC PMID:10581255
- ALG9 (ALG9 alpha-1,2-mannosyltransferase): is active in, IC PMID:15148656
- SPPL2C (signal peptide peptidase like 2C): is active in, IBA | located in, IDA PMID:15385547; IEA

Genes annotated directly: located in, TAS (16):
HLA-DRB3, BCAP31, TAPBP, HLA-DQA2, HLA-DQB2, HLA-DPB1, CD74, HLA-DRA, CANX, HLA-DRB4, HLA-DPA1, CALR, HLA-DQA1, HLA-DRB5, HLA-DQB1, HLA-DRB1

Genes annotated directly: located in, TAS; IEA (7):
HLA-C, HLA-G, HLA-F, HLA-B, HLA-A, HLA-E, HLA-H
